tetrahydrofolate metabolic process
Homo sapiens, Harmonizome dataset GO Biological Process Annotations 2023

The chemical reactions and pathways involving tetrahydrofolate, 5,6,7,8-tetrahydrofolic acid, a folate derivative bearing additional hydrogens on the pterin group. (Gene Ontology, GO_0046653)

Link: http://amigo.geneontology.org/amigo/term/GO_0046653
Set type: biological process
Association: gene-biological process associations from curated gene annotations
Measurement: association by literature curation

Genes (12):
- DHFR (dihydrofolate reductase)
- DHFR2 (dihydrofolate reductase 2)
- MTHFD1 (methylenetetrahydrofolate dehydrogenase, cyclohydrolase and formyltetrahydrofolate synthetase 1)
- MTHFD1L (methylenetetrahydrofolate dehydrogenase (NADP+ dependent) 1 like)
- MTHFD2 (methylenetetrahydrofolate dehydrogenase (NADP+ dependent) 2, methenyltetrahydrofolate cyclohydrolase)
- MTHFD2L (methylenetetrahydrofolate dehydrogenase (NADP+ dependent) 2 like)
- MTHFR (methylenetetrahydrofolate reductase)
- MTHFS (methenyltetrahydrofolate synthetase)
- MTR (5-methyltetrahydrofolate-homocysteine methyltransferase)
- SHMT1 (serine hydroxymethyltransferase 1)
- SHMT2 (serine hydroxymethyltransferase 2)
- TYMS (thymidylate synthetase)
